Organism: Homo sapiens
Source: Enrichr library DSigDB
Set type: genes related to a drug: targets, kinase assay hits, perturbation signatures and literature links
Resource: http://tanlab.ucdenver.edu/DSigDB/DSigDBv1.0/

Genes (17):
CYP3A4, AHR, CYP1A2, TDP1, CES2, BCHE, SLC47A1, CHRNA4, CHRNB2, CHRM1, ACHE, CYP2D6, SLC22A2, CES1, CYP1A1, ALOX15, KCNH2

Gene set: Tacrine CTD 00006825
